# PD220864

Organism: Homo sapiens
Source: Probes & Drugs

Targets (5):
- ALOX15 (arachidonate 15-lipoxygenase): biochemical pActivity 4.5
- CYP3A4 (cytochrome P450 family 3 subfamily A member 4): biochemical pActivity 4.6
- RORC (RAR related orphan receptor C): biochemical pActivity 5.25
- SMN1 (survival of motor neuron 1, telomeric): biochemical pActivity 5.45
- TP53 (tumor protein p53): biochemical pActivity 4.5
